Gene list: Abnormal Hindlimb Morphology MP:0000556
Species: Mus musculus
Database: Enrichr library MGI Mammalian Phenotype Level 4 2024
Set type: genes associated with a phenotype
Resource: http://www.informatics.jax.org/

Genes (67):
Adamts6, Adgrg6, Agrn, Asap1, Atp7a, Axin1, Cd47, Chd7, Chuk, Cilk1, Col11a1, Col2a1, Ctsa, Cyp26a1, Cyp26b1, Dkk1, Dlx5, Dlx6, Eif2ak3, Fam91a1, Fmn1, Foxc1, Fras1, Fzd3, Gdf11,
Gdf5, Gli3, Grem1, Hic1, Hotair, Hoxd12, Hspg2, Irf6, Kdf1, Klhl41, Lbx1, Lgi4, Lrp4, Lrp6, Map1b, Map3k20, Mysm1, Nabp2, Npr2, Ofcc1, Pax3, Pcsk5, Phex, Pitx1, Pkdcc,
Psen1, Ripk4, Rnf13, Rspo2, Ryk, Shh, Smoc1, Sp8, Tbx3, Thbs1, Timp2, Tmlhe, Tpo, Uchl1, Wnt7a, Zbtb16, Zeb1
